Organism: Homo sapiens
Source: CellMarker 2.0
Tissue: Bone marrow
Condition: Colorectal Cancer

Marker genes (3):
- CD34 (CD34 molecule): experiment (PMID 35422106)
- Ki67: experiment (PMID 35422106)
- PAX5 (paired box 5): experiment (PMID 35422106)

Cell type: Proliferating stem cell, Bone marrow, Colorectal Cancer
Papers: Membrane marker selection for segmenting single cell spatial proteomics data. Nature communications 2022 (PMID 35422106)
